microRNA set: FAM200B
Species: Homo sapiens
Database: miEAA, miRTarBase mature

microRNAs (8):
- hsa-miR-1180-3p
- hsa-miR-19a-5p
- hsa-miR-19b-1-5p
- hsa-miR-19b-2-5p
- hsa-miR-2052
- hsa-miR-3149
- hsa-miR-375-3p
- hsa-miR-6739-3p
